# histone H4K12 acetyltransferase activity

Organism: Bos taurus
Source: Gene Ontology annotations
Aspect: molecular function
Evidence codes: IEA electronic annotation; ISS sequence or structural similarity

Catalysis of the reaction: acetyl-CoA + histone H4 L-lysine (position 12) = CoA + histone H4 N6-acetyl-L-lysine (position 12).

Genes annotated directly (8):
- BRPF1 (bromodomain and PHD finger containing 1): contributes to, IEA
- BRPF3 (bromodomain and PHD finger containing 3): contributes to, IEA
- HAT1 (histone acetyltransferase 1): enables, IEA
- ING3 (inhibitor of growth family member 3): enables, IEA
- ING4 (inhibitor of growth family member 4): contributes to, IEA; ISS
- JADE1 (jade family PHD finger 1): contributes to, IEA; ISS
- KAT6A (lysine acetyltransferase 6A): enables, IEA
- MEAF6 (MYST/Esa1 associated factor 6): contributes to, ISS

Identifier: GO:0043997
Synonyms: histone acetylase activity (H4-K12 specific); histone acetyltransferase activity (H4-K12 specific); histone H4-K12 acetyltransferase activity; histone lysine N-acetyltransferase activity (H4-K12 specific)
Parent terms: is a histone H4 acetyltransferase activity
